Organism: Rattus norvegicus
Source: miEAA, GO Annotations indirect mature

microRNAs (4):
rno-miR-29a-3p rno-miR-203a-3p rno-miR-150-5p rno-miR-29b-3p

microRNA set: VEGF-activated neuropilin signaling pathway (GO:0038190)
